Gene list: PMC5189935-pmed.1002201.s013.xlsx-HR HER2- Amplification-1Q32 2 ERBB2
Species: Homo sapiens
Database: Enrichr library Rummagene kinases
Study: PMC5189935
Set type: gene sets mined from supplementary tables of open-access papers
Resource: https://rummagene.com/

Genes (17):
- C4BPA (complement component 4 binding protein alpha)
- CD34 (CD34 molecule)
- CD46 (CD46 molecule)
- CD55 (CD55 molecule (Cromer blood group))
- CR1 (complement C3b/C4b receptor 1 (Knops blood group))
- CR1L (complement C3b/C4b receptor 1 like)
- CR2 (complement C3d receptor 2)
- FCAMR (Fc alpha and mu receptor)
- FCMR (Fc mu receptor)
- IL10 (interleukin 10)
- IL19 (interleukin 19)
- IL20 (interleukin 20)
- IL24 (interleukin 24)
- PFKFB2 (6-phosphofructo-2-kinase/fructose-2,6-biphosphatase 2)
- PIGR (polymeric immunoglobulin receptor)
- PLXNA2 (plexin A2)
- YOD1 (YOD1 deubiquitinase)
